Organism: Macaca mulatta
Source: Gene Ontology annotations
Aspect: molecular function
Evidence codes: IBA biological aspect of ancestor; IEA electronic annotation

Genes annotated directly: enables, IBA; IEA (6):
- DLG4 (discs large MAGUK scaffold protein 4)
- NETO1 (neuropilin and tolloid like 1)
- NETO2 (neuropilin and tolloid like 2)
- SHANK1 (SH3 and multiple ankyrin repeat domains 1)
- SHANK3 (SH3 and multiple ankyrin repeat domains 3)
- SHISA6 (shisa family member 6)

Genes annotated directly: enables, IEA (8):
CDK5, CDK5R1, IGSF11, MAP1A, NEDD4, NSF, SHISA7, SQSTM1

Genes annotated directly: enables, IBA (4):
- DLG1 (discs large MAGUK scaffold protein 1)
- DLG2 (discs large MAGUK scaffold protein 2)
- DLG3 (discs large MAGUK scaffold protein 3)
- SHANK2 (SH3 and multiple ankyrin repeat domains 2)

GO term: ionotropic glutamate receptor binding
Binding to an ionotropic glutamate receptor. Ionotropic glutamate receptors bind glutamate and exert an effect through the regulation of ion channels.
Identifier: GO:0035255
Parent terms: is a glutamate receptor binding
